Disease: myelodysplastic/myeloproliferative neoplasm
Species: Rattus norvegicus
Database: Rat Genome Database disease ontology annotations
Description: A myeloid neoplasm that results in the overproduction of white blood cells.
Identifier: DOID:4972
Synonyms: MDS/MPN; myelodysplastic myeloproliferative cancer; Myelodysplastic-Myeloproliferative Disease; Myelodysplastic-Myeloproliferative Diseases; myelodysplastic syndrome/myeloproliferative neoplasm; myeloproliferative/myelodysplastic syndromes
Parent terms: is a myeloid neoplasm; is a bone marrow disease
Child terms with annotated genes: juvenile myelomonocytic leukemia (21); atypical chronic myeloid leukemia, BCR-ABL1 negative (4); chronic myelomonocytic leukemia (9)
Evidence codes: ISO sequence orthology; ISS sequence or structural similarity

Genes annotated directly (2):
- Dido1 (death inducer-obliterator 1): ISS from MouseDO
- Ezh2 (enhancer of zeste 2 polycomb repressive complex 2 subunit): ISO from CTD PMID:20601953; ISO PMID:24218139

Further genes annotated to more specific terms (26):
Fgfr1, Nf1, Csf3r, Dnmt3a, Rras, Cdkn2b, Cbl, Arhgap26, Kdm6a, Zrsr2, Akap12, Gata2, Rras2, Rac2, Sh2b3, Csf2, Runx1, Flt3, Tet2, Pdgfrb, Asxl1, Nras, Ptpn11, Jak3, Kras,
Setbp1
